ZNF605 (Homo sapiens): relations recorded in curated interaction databases

ZNF605 interacts with APP (IntAct) [PMID 31413325, 35914814]; MAPK8 (BioGRID) [PMID 21900206].